# ER lumen protein retrieval receptor activity

Organism: Xenopus tropicalis
Source: Gene Ontology annotations
Aspect: molecular function
Evidence codes: IBA biological aspect of ancestor; IEA electronic annotation; ISS sequence or structural similarity

Binding to an endoplasmic reticulum (ER) retention sequence, a short stretch of amino acids found in a protein that acts as a signal to retain the protein within the ER.

Genes annotated directly (3):
- kdelr1 (KDEL endoplasmic reticulum protein retention receptor 1): enables, ISS; IEA; IBA
- kdelr2 (KDEL endoplasmic reticulum protein retention receptor 2): enables, ISS; IEA; IBA
- kdelr3 (KDEL endoplasmic reticulum protein retention receptor 3): enables, ISS; IEA

Identifier: GO:0046923
Synonyms: endoplasmic reticulum retention sequence binding
Parent terms: is a signal sequence receptor activity
